Organism: Homo sapiens
Source: Harmonizome dataset GO Biological Process Annotations 2025
Set type: biological process
Association: gene-biological process associations from curated gene annotations
Measurement: association by literature curation

Genes (83):
ADIPOQ, AKT1, AKT2, BGLAP, CAPN10, CEACAM1, CELA2A, CITED1, CPEB1, CPEB2, DENND4C, EIF6, ENPP1, EPRS1, FOXO1, GHRHR, GOLT1A, GPLD1, GRB10, GSK3A, HDAC5, HDAC9, INHBB, INPP5K, INSIG1,
INSIG2, INSR, IRS1, IRS2, KAT2B, KHK, LEP, LPIN1, LPIN2, LPIN3, MAP4K2, MAPKAP1, MEAK7, MTOR, MYO5A, OGT, OTOP1, PARP1, PCK1, PCK2, PCSK9, PDE3B, PDPK1, PIK3CA, PIK3R1,
PIK3R2, PKLR, PKM, PLA2G1B, PPARG, PRKCI, PRKCZ, PRKDC, RAB10, RAB13, RAB31, RAB8A, RHOQ, RPS6KB1, SELENOS, SIRT1, SLC25A33, SLC2A1, SLC2A4, SLC39A14, SORBS1, SORT1, SYAP1, TBC1D4, TRARG1,
TRIB3, TSC1, USF1, VAMP2, XBP1, ZBED3, ZBTB7B, ZFP36L1

Gene set: response to insulin
Any process that results in a change in state or activity of a cell or an organism (in terms of movement, secretion, enzyme production, gene expression, etc.) as a result of an insulin stimulus. Insulin is a polypeptide hormone produced by the islets of Langerhans of the pancreas in mammals, and by the homologous organs of other organisms. (Gene Ontology, GO_0032868)
Link: http://amigo.geneontology.org/amigo/term/GO:0032868
